# Hey1 (hairy/enhancer-of-split related with YRPW motif 1) (part 1 of 4)

Organism: Mus musculus
Source: TFLink, small- and large-scale evidence

Targets (12625):
1110004F10Rik, 1500011B03Rik, 1600014C23Rik, 1700001O22Rik, 1700018B08Rik, 1700020L13Rik, 1700028K03Rik, 1700029H14Rik, 1700056E22Rik, 1700064H15Rik, 1700069L16Rik, 1700102P08Rik, 1700109H08Rik, 1810010H24Rik, 1810024B03Rik, 1810049J17Rik, 1810062G17Rik, 2010109A12Rik, 2010315B03Rik, 2200002D01Rik, 2210016L21Rik, 2210418O10Rik, 2310009B15Rik, 2310022A10Rik, 2310033P09Rik,
2310057M21Rik, 2310061I04Rik, 2410002F23Rik, 2510039O18Rik, 2610021A01Rik, 2610042L04Rik, 2700049A03Rik, 2810021J22Rik, 2810408A11Rik, 3110001I22Rik, 3110070M22Rik, 3110082J24Rik, 4833439L19Rik, 4921504E06Rik, 4930404H24Rik, 4930408O17Rik, 4930447C04Rik, 4930503L19Rik, 4930507D05Rik, 4930518I15Rik, 4930519P11Rik, 4930522L14Rik, 4930523C07Rik, 4930524J08Rik, 4930535I16Rik,
4930544D05Rik, 4930558K02Rik, 4930579F01Rik, 4931422A03Rik, 4933406P04Rik, 4933408J17Rik, 4933424G06Rik, 4933427D06Rik, 4933427D14Rik, 4933428G20Rik, 4933430I17Rik, 5730507C01Rik, 5730522E02Rik, 6330409D20Rik, 6430548M08Rik, 6430550D23Rik, 6820408C15Rik, 8030441M13Rik, 8030474K03Rik, 9030612E09Rik, 9130008F23Rik, 9130213A22Rik, 9130230L23Rik, 9430015G10Rik, 9430097D07Rik,
9530068E07Rik, A030005K14Rik, A130057D12Rik, A230052G05Rik, A2m, A330017A19Rik, A430033K04Rik, A4galt, A530084C06Rik, A730049H05Rik, A730061H03Rik, A830005F24Rik, A930002H24Rik, A930004D18Rik, A930033H14Rik, AA474408, Aaas, Aacs, Aadat, Aagab, Aak1, Aamdc, Aamp, Aanat, Aard,
Aars1, Aarsd1, Aasdh, Aasdhppt, Aatf, Aatk, Abat, Abca1, Abca14, Abca17, Abca2, Abca3, Abca5, Abca7, Abca8b, Abcb10, Abcb1b, Abcb4, Abcb5, Abcb6, Abcb8, Abcb9, Abcc1, Abcc10, Abcc3,
Abcc4, Abcc5, Abcc6, Abcc8, Abcd1, Abcd3, Abce1, Abcf1, Abcf2, Abcf3, Abcg1, Abcg2, Abcg4, Abcg8, Abhd10, Abhd11, Abhd12, Abhd13, Abhd14a, Abhd14b, Abhd15, Abhd16a, Abhd17a, Abhd17b, Abhd17c,
Abhd18, Abhd2, Abhd3, Abhd4, Abhd5, Abhd6, Abhd8, Abi1, Abi2, Abi3, Abitram, Abl1, Abl2, Ablim1, Ablim2, Ablim3, Abo, Abr, Abracl, Abraxas1, Abraxas2, Abt1, Abtb1, Abtb2, Acaa1a,
Acaa2, Acaca, Acacb, Acad10, Acad11, Acad12, Acad8, Acad9, Acadl, Acadm, Acads, Acadsb, Acadvl, Acan, Acap1, Acap2, Acap3, Acat1, Acat2, Acat3, Acbd3, Acbd4, Acbd5, Acbd7, Accsl,
Acd, Ace, Acer2, Acer3, Ache, Acin1, Ackr3, Ackr4, Acly, Aco1, Aco2, Acot1, Acot11, Acot13, Acot2, Acot4, Acot7, Acot8, Acot9, Acox1, Acox3, Acp1, Acp2, Acp5, Acp6,
Acp7, Acrbp, Acsbg1, Acsf2, Acsf3, Acsl1, Acsl3, Acsl4, Acsl6, Acss1, Acss2, Actb, Actg1, Actl6a, Actl6b, Actn1, Actn2, Actn3, Actn4, Actr1a, Actr1b, Actr2, Actr3, Actr3b, Actr5,
Actr6, Actrt3, Acvr1, Acvr1b, Acvr1c, Acvr2a, Acvr2b, Acvrl1, Acy1, Acyp1, Ada, Adad1, Adad2, Adam10, Adam11, Adam12, Adam15, Adam17, Adam19, Adam22, Adam23, Adam3, Adam32, Adam33, Adam5,
Adam9, Adamts1, Adamts10, Adamts14, Adamts15, Adamts17, Adamts18, Adamts19, Adamts20, Adamts3, Adamts4, Adamts5, Adamts6, Adamts7, Adamts8, Adamts9, Adamtsl1, Adamtsl3, Adamtsl4, Adamtsl5, Adap1, Adar, Adarb1, Adat1, Adat2,
Adat3, Adck1, Adck2, Adck5, Adcy1, Adcy2, Adcy3, Adcy5, Adcy7, Adcy8, Adcy9, Adcyap1, Adcyap1r1, Add1, Add3, Adgra1, Adgra2, Adgra3, Adgrb1, Adgrb2, Adgrb3, Adgre5, Adgrg1, Adgrg2, Adgrg6,
Adgrl1, Adgrl2, Adgrl3, Adgrl4, Adgrv1, Adh5, Adhfe1, Adi1, Adipor1, Adipor2, Adk, Adm, Adm2, Adnp, Adnp2, Ado, Adora1, Adora2a, Adora2b, Adpgk, Adprh, Adprhl1, Adprm, Adprs, Adra1a,
Adra1b, Adra1d, Adra2b, Adrb2, Adrm1, Adsl, Adss1, Adss2, Aebp1, Aebp2, Aen, Afap1, Afap1l1, Afap1l2, Afdn, Aff1, Aff2, Aff4, Afg1l, Afg2a, Afg3l1, Afg3l2, Afmid, Aftph, Agap1,
Agap3, Agbl2, Agbl3, Agbl4, Agbl5, Agfg1, Agfg2, Aggf1, Agk, Agl, Ago1, Ago2, Ago3, Ago4, Agpat1, Agpat2, Agpat3, Agpat4, Agpat5, Agps, Agrn, Agrp, Agtpbp1, Agtr1a, Agtrap,
Ahctf1, Ahcy, Ahcyl1, Ahcyl2, Ahdc1, Ahi1, Ahnak, Ahnak2, Ahrr, Ahsa2, AI854703, Aida, Aif1l, Aifm1, Aifm2, Aifm3, Aig1, Aimp1, Aimp2, Aip, Aire, Airim, Ajap1, Ak1, AK157302,
Ak2, Ak3, Ak4, Ak6, Ak8, Ak9, Akain1, Akap1, Akap10, Akap11, Akap12, Akap13, Akap17b, Akap5, Akap7, Akap8, Akap8l, Akap9, Akip1, Akirin1, Akirin2, Akr1a1, Akr1b1, Akr1b10, Akr1e1,
Akr7a5, Akt1, Akt1s1, Akt2, Akt3, Aktip, Alad, Alas1, Alcam, Aldh16a1, Aldh18a1, Aldh1a2, Aldh1a3, Aldh1b1, Aldh1l1, Aldh1l2, Aldh2, Aldh3a2, Aldh3b1, Aldh4a1, Aldh6a1, Aldh7a1, Aldh9a1, Aldoa, Aldoart2,
Aldoc, Alg1, Alg10, Alg11, Alg12, Alg13, Alg14, Alg2, Alg3, Alg5, Alg6, Alg8, Alg9, Alk, Alkal2, Alkbh2, Alkbh3, Alkbh4, Alkbh5, Alkbh6, Alkbh7, Alkbh8, Alms1, Alox12b, Alox12e,
Alox5ap, Alox8, Aloxe3, Alpk3, Alpl, Als2, Als2cl, Alx1, Alyref, Amacr, Ambra1, Amd1, Amdhd1, Amdhd2, Amer2, Amer3, Amfr, Amhr2, Amigo1, Amigo2, Ammecr1l, Amn1, Amot, Amotl1, Amotl2,
Ampd2, Ampd3, Amph, Amt, Amz1, Amz2, Anapc1, Anapc10, Anapc11, Anapc13, Anapc15, Anapc16, Anapc2, Anapc4, Anapc5, Anapc7, Ang, Angel1, Angel2, Angpt1, Angpt2, Angptl2, Angptl8, Ank, Ank1,
Ank2, Ank3, Ankef1, Ankhd1, Ankib1, Ankle1, Ankle2, Ankmy1, Ankmy2, Ankra2, Ankrd10, Ankrd12, Ankrd13a, Ankrd13b, Ankrd13c, Ankrd13d, Ankrd16, Ankrd17, Ankrd2, Ankrd24, Ankrd26, Ankrd27, Ankrd28, Ankrd29, Ankrd34b,
Ankrd35, Ankrd37, Ankrd39, Ankrd40, Ankrd42, Ankrd44, Ankrd45, Ankrd46, Ankrd50, Ankrd52, Ankrd54, Ankrd55, Ankrd6, Ankrd60, Ankrd9, Anks1, Anks1b, Anks3, Anks6, Ankzf1, Anln, Ano1, Ano10, Ano2, Ano3,
Ano4, Ano5, Ano6, Ano7, Ano8, Ano9, Anp32a, Anp32b, Anp32e, Anpep, Antkmt, Antxr2, Anxa2, Anxa3, Anxa4, Anxa5, Anxa6, Aox1, Ap1ar, Ap1b1, Ap1g1, Ap1g2, Ap1m1, Ap1s1, Ap1s2,
Ap1s3, Ap2a1, Ap2a2, Ap2b1, Ap2m1, Ap2s1, Ap3b1, Ap3b2, Ap3m1, Ap3m2, Ap3s1, Ap3s2, Ap4b1, Ap4e1, Ap4m1, Ap4s1, Ap5b1, Ap5m1, Ap5s1, Ap5z1, Apaf1, Apba1, Apba2, Apbb1, Apbb1ip,
Apbb2, Apbb3, Apc, Apc2, Apcdd1, Apeh, Apela, Apex1, Apex2, Aph1a, Aph1b, Aph1c, Api5, Apip, Apln, Aplp1, Aplp2, Apmap, Apob, Apobec1, Apobec2, Apobec3, Apobr, Apoc1, Apoc2,
Apod, Apoe, Apoh, Apol6, Apold1, Apoo, App, Appbp2, Appl1, Appl2, Aptx, Aqp11, Aqp3, Aqp5, Aqr, Arap1, Arap2, Arap3, Arb2a, Arc, Areg, Arf1, Arf3, Arf4, Arf6,
Arfgap1, Arfgap2, Arfgap3, Arfgef1, Arfgef2, Arfgef3, Arfip2, Arfrp1, Arg2, Arglu1, Arhgap1, Arhgap10, Arhgap11a, Arhgap12, Arhgap17, Arhgap18, Arhgap19, Arhgap20, Arhgap21, Arhgap22, Arhgap23, Arhgap24, Arhgap25, Arhgap26, Arhgap27,
Arhgap28, Arhgap29, Arhgap30, Arhgap31, Arhgap32, Arhgap33, Arhgap35, Arhgap36, Arhgap39, Arhgap4, Arhgap40, Arhgap42, Arhgap44, Arhgap45, Arhgap6, Arhgap8, Arhgdia, Arhgdig, Arhgef1, Arhgef10, Arhgef10l, Arhgef11, Arhgef12, Arhgef15, Arhgef16,
Arhgef17, Arhgef18, Arhgef19, Arhgef2, Arhgef26, Arhgef28, Arhgef37, Arhgef38, Arhgef39, Arhgef4, Arhgef40, Arhgef5, Arhgef6, Arhgef7, Arhgef9, Arid1a, Arid1b, Arid2, Arid3a, Arid3b, Arid3c, Arid4a, Arid4b, Arid5a, Arih1,
Arih2, Ark2c, Ark2n, Arl1, Arl10, Arl13b, Arl14ep, Arl15, Arl16, Arl2, Arl2bp, Arl3, Arl4a, Arl4c, Arl4d, Arl5a, Arl5b, Arl5c, Arl6, Arl6ip1, Arl6ip4, Arl6ip6, Arl8a, Arl8b, Armc10,
Armc2, Armc6, Armc7, Armc8, Armc9, Armcx1, Armcx3, Armcx4, Armcx6, Armh1, Armh3, Arnt, Arnt2, Arpc1a, Arpc1b, Arpc2, Arpc3, Arpc4, Arpc5, Arpc5l, Arpp19, Arpp21, Arrb1, Arrb2, Arrdc1,
Arrdc3, Arrdc4, Arsa, Arsg, Art5, Arv1, Arvcf, Arx, Arxes1, Arxes2, Asah1, Asap1, Asap2, Asap3, Asb1, Asb13, Asb15, Asb3, Asb7, Asb8, Ascc1, Ascc2, Ascc3, Ascl1, Ascl2,
Ascl4, Asf1a, Asf1b, Asgr2, Ash1l, Ash2l, Asic1, Asic2, Asic3, Asic4, Asl, Asns, Asnsd1, Asph, Asphd1, Asphd2, Aspscr1, Asrgl1, Ass1, Aste1, Astn1, Asxl1, Asxl2, Asxl3, Asz1,
Atad1, Atad2, Atad2b, Atad3a, Atad5, Atat1, Atcay, Ate1, Atf1, Atf2, Atf3, Atf4, Atf5, Atf6, Atf6b, Atf7, Atf7ip, Atf7ip2, Atg10, Atg101, Atg12, Atg13, Atg16l1, Atg16l2, Atg2a,
Atg2b, Atg3, Atg4b, Atg4c, Atg5, Atg7, Atg9a, Atg9b, Atic, Atl1, Atl2, Atl3, Atm, Atmin, Atn1, Atoh1, Atoh8, Atosa, Atosb, Atox1, Atp10d, Atp11a, Atp11b, Atp11c, Atp12a,
Atp13a1, Atp13a2, Atp13a3, Atp1a1, Atp1a3, Atp1b1, Atp1b2, Atp1b3, Atp23, Atp2a2, Atp2a3, Atp2b1, Atp2b2, Atp2b3, Atp2b4, Atp2c1, Atp2c2, Atp4a, Atp5f1a, Atp5f1b, Atp5f1c, Atp5f1d, Atp5f1e, Atp5if1, Atp5mc1,
Atp5mc2, Atp5mc3, Atp5me, Atp5mf, Atp5mg, Atp5mj, Atp5mk, Atp5pb, Atp5pd, Atp5pf, Atp5po, Atp6ap1, Atp6ap2, Atp6v0a1, Atp6v0a2, Atp6v0a4, Atp6v0b, Atp6v0c, Atp6v0d1, Atp6v0e, Atp6v0e2, Atp6v1a, Atp6v1b2, Atp6v1c1, Atp6v1c2,
Atp6v1d, Atp6v1f, Atp6v1g1, Atp6v1g2, Atp6v1h, Atp7a, Atp7b, Atp8a1, Atp8a2, Atp8b1, Atp8b2, Atp8b3, Atp8b5, Atp9a, Atpaf1, Atpaf2, Atpsckmt, Atr, Atraid, Atrip, Atrn, Atrnl1, Atrx, Atxn1, Atxn10,
Atxn1l, Atxn2, Atxn2l, Atxn3, Atxn7, Atxn7l1, Atxn7l2, Atxn7l3, AU018091, AU040320, AU041133, Auh, Aup1, Aurka, Aurkaip1, Aurkb, Auts2, Avl9, Avpi1, Avpr1b, AW554918, Axdnd1, Axin1, Axin2, Axl,
AY074887, Azi2, Azin1, Azin2, B3galnt1, B3galnt2, B3galt1, B3galt5, B3galt6, B3gat3, B3gnt2, B3gnt5, B3gnt7, B3gnt8, B3gnt9, B4galnt1, B4galnt3, B4galnt4, B4galt1, B4galt2, B4galt3, B4galt4, B4galt5, B4galt7, B4gat1,
B930094E09Rik, B9d1, B9d2, Babam1, Babam2, Bacc1, Bace1, Bace2, Bach1, Bach2, Bad, Bag1, Bag2, Bag3, Bag4, Bag5, Bag6, Bahcc1, Bahd1, Baiap2, Baiap2l1, Baiap2l2, Baiap3, Bak1, Bambi,
Banf1, Banp, Bap1, Bard1, Barhl1, Basp1, Batf2, Batf3, Bax, Baz1a, Baz1b, Baz2a, Baz2b, Bbc3, Bbip1, Bbof1, Bbs10, Bbs12, Bbs5, Bbs7, Bbs9, Bbx, BC016579, BC024978, BC025920,
BC034090, BC035947, BC049762, Bcam, Bcan, Bcap29, Bcap31, Bcar1, Bcar3, Bcas2, Bcas3, Bcat1, Bcat2, Bccip, Bcdin3d, Bckdha, Bckdhb, Bckdk, Bcl10, Bcl11a, Bcl11b, Bcl2, Bcl2l1, Bcl2l11, Bcl2l12,
Bcl2l13, Bcl2l2, Bcl3, Bcl6, Bcl6b, Bcl7a, Bcl7b, Bcl7c, Bcl9, Bcl9l, Bclaf1, Bclaf3, Bcor, Bcorl1, Bcr, Bcs1l, Bdh1, Bdkrb2, Bdnf, Bdp1, Bean1, Becn1, Begain, Bend3, Bend4,
Bend5, Bend6, Bend7, Best1, Bet1l, Bex3, Bfar, Bfsp1, Bhlha15, Bhlhb9, Bhlhe40, Bhlhe41, Bhmt2, Bicc1, Bicd1, Bicd2, Bicdl1, Bicdl2, Bik, Bin1, Bin2, Birc2, Birc3, Birc5, Birc6,
Bivm, Blcap, Blm, Blmh, Bloc1s1, Bloc1s3, Bloc1s4, Bloc1s5, Bloc1s6, Bltp1, Bltp3a, Bltp3b, Blvra, Bmal1, Bmal2, Bmf, Bmi1, Bmp2, Bmp2k, Bmp4, Bmp6, Bmp7, Bmp8a, Bmp8b, Bmper,
Bmpr1a, Bmpr1b, Bmpr2, Bms1, Bmyc, Bnc1, Bnc2, Bnip1, Bnip2, Bnip3, Bnip3l, Bod1, Bod1l, Bok, Bola1, Bola2, Bola3, Boll, Bop1, Bora, Borcs6, Borcs7, Borcs8, Bpgm, Bphl,
Bpi, Bpifb5, Bpnt1, Bpnt2, Bptf, Braf, Brap, Brca1, Brca2, Brcc3, Brd1, Brd10, Brd2, Brd3, Brd4, Brd7, Brd9, Brdt, Brf1, Brf2, Bri3, Bri3bp, Brinp1, Brinp2, Brip1,
Brix1, Brk1, Brme1, Brms1, Brms1l, Brox, Brpf1, Brpf3, Brsk2, Brwd1, Bscl2, Bsdc1, Bsg, Bsn, Bspry, Bst1, Bst2, Bsx, Btaf1, Btbd10, Btbd18, Btbd19, Btbd2, Btbd6, Btbd7,
Btbd8, Btbd9, Btc, Btf3, Btf3l4, Btg1, Btg2, Btg3, Btrc, Bub1, Bub1b, Bub3, Bud13, Bud23, Bud31, Bysl, Bzw1, Bzw2, C130032M10Rik, C1d, C1galt1, C1galt1c1, C1qbp, C1ql1, C1ql2,
C1ql4, C1qtnf1, C1qtnf4, C1rl, C2, C2cd2l, C2cd3, C2cd5, C730034F03Rik, C8g, Ca10, Ca11, Ca12, Ca13, Ca14, Ca2, Ca3, Ca4, Ca5a, Ca6, Ca7, Ca9, Caap1, Cab39, Cab39l,
Cabcoco1, Cabin1, Cables2, Cabp1, Cabyr, Cacfd1, Cacna1a, Cacna1b, Cacna1c, Cacna1d, Cacna1e, Cacna1g, Cacna1h, Cacna1i, Cacna1s, Cacna2d1, Cacna2d2, Cacna2d3, Cacna2d4, Cacnb1, Cacnb2, Cacnb3, Cacnb4, Cacng2, Cacng3,
Cacng4, Cacng5, Cacng6, Cacng7, Cactin, Cacul1, Cacybp, Cad, Cadm1, Cadm2, Cadm3, Cadm4, Cadps, Cadps2, Cage1, Calb1, Calb2, Calca, Calcoco1, Calcoco2, Calcr, Cald1, Calhm2, Calhm3, Calhm5,
Calm1, Calm2, Calm3, Calml4, Caln1, Calr, Calr3, Calu, Caly, Camk1, Camk1d, Camk2a, Camk2b, Camk2d, Camk2g, Camk2n1, Camk4, Camkk1, Camkk2, Camkmt, Camkv, Caml, Camsap1, Camsap2, Camsap3,
Camta1, Camta2, Cand1, Cand2, Cant1, Canx, Cap1, Cap2, Capn1, Capn10, Capn12, Capn15, Capn2, Capn3, Capn5, Capn7, Capns1, Caprin1, Caprin2, Capza1, Capza2, Capzb, Card10, Card19, Carf,
Carhsp1, Carinh, Carm1, Carmil1, Carmil3, Carnmt1, Cars1, Cars2, Cartpt, Casc3, Casd1, Cask, Caskin1, Caskin2, Casp2, Casp3, Casp6, Casp7, Casp8ap2, Casp9, Casr, Cass4, Cast, Castor1, Castor2,
Casz1, Catip, Catsper2, Catsperd, Catspere2, Catsperz, Cav2, Cavin1, Cavin3, Cbarp, Cbfa2t2, Cbfa2t3, Cbfb, Cbl, Cblb, Cblc, Cbll1, Cbln1, Cbln2, Cbln3, Cbr3, Cbr4, Cbs, Cbx1, Cbx2,
Cbx4, Cbx5, Cbx6, Cbx7, Cbx8, Cby1, Cc2d1a, Cc2d1b, Ccar1, Ccar2, Ccbe1, Ccdc102a, Ccdc106, Ccdc107, Ccdc112, Ccdc116, Ccdc117, Ccdc12, Ccdc120, Ccdc122, Ccdc124, Ccdc125, Ccdc126, Ccdc127, Ccdc13,
Ccdc134, Ccdc136, Ccdc137, Ccdc138, Ccdc14, Ccdc146, Ccdc148, Ccdc149, Ccdc15, Ccdc157, Ccdc158, Ccdc159, Ccdc160, Ccdc162, Ccdc163, Ccdc167, Ccdc17, Ccdc170, Ccdc171, Ccdc174, Ccdc18, Ccdc181, Ccdc184, Ccdc186, Ccdc191,
Ccdc22, Ccdc25, Ccdc28a, Ccdc28b, Ccdc3, Ccdc30, Ccdc34, Ccdc38, Ccdc40, Ccdc43, Ccdc47, Ccdc50, Ccdc51, Ccdc57, Ccdc59, Ccdc6, Ccdc61, Ccdc62, Ccdc63, Ccdc66, Ccdc68, Ccdc69, Ccdc71, Ccdc73, Ccdc74a,
Ccdc77, Ccdc82, Ccdc85a, Ccdc85b, Ccdc85c, Ccdc86, Ccdc87, Ccdc88a, Ccdc88c, Ccdc9, Ccdc90b, Ccdc91, Ccdc92, Ccdc92b, Ccdc93, Ccdc97, Ccdc9b, Ccer1, Cchcr1, Ccin, Cckbr, Ccl25, Ccl27a, Ccl5, Ccm2,
Ccn1, Ccn2, Ccn4, Ccna1, Ccna2, Ccnb1, Ccnb1ip1, Ccnb2, Ccnc, Ccnd1, Ccnd2, Ccnd3, Ccndbp1, Ccne1, Ccne2, Ccnf, Ccng1, Ccng2, Ccnh, Ccni, Ccnj, Ccnk, Ccnl1, Ccnl2, Ccno,
Ccnq, Ccnt1, Ccnt2, Ccny, Ccnyl1, Ccp110, Ccpg1, Ccs, Ccsap, Ccser1, Ccser2, Cct2, Cct3, Cct4, Cct5, Cct6b, Cct7, Cct8, Ccz1, Cd109, Cd151, Cd164, Cd164l2, Cd1d1, Cd22,
Cd244a, Cd248, Cd24a, Cd274, Cd276, Cd2ap, Cd320, Cd34, Cd37, Cd46, Cd47, Cd55, Cd55b, Cd59a, Cd59b, Cd6, Cd63, Cd70, Cd82, Cd83, Cd84, Cd9, Cd93, Cda, Cdadc1,
Cdan1, Cdc123, Cdc14a, Cdc14b, Cdc16, Cdc20, Cdc20b, Cdc25a, Cdc25b, Cdc25c, Cdc26, Cdc27, Cdc34, Cdc37, Cdc37l1, Cdc40, Cdc42, Cdc42bpa, Cdc42bpb, Cdc42bpg, Cdc42ep1, Cdc42ep3, Cdc42ep4, Cdc42ep5, Cdc42se1,
Cdc42se2, Cdc45, Cdc50a, Cdc50b, Cdc6, Cdc7, Cdc73, Cdca2, Cdca3, Cdca5, Cdca7, Cdca7l, Cdca8, Cdcp1, Cdh1, Cdh10, Cdh11, Cdh15, Cdh2, Cdh22, Cdh23, Cdh24, Cdh3, Cdh4, Cdh6,
Cdh8, Cdhr1, Cdhr4, Cdin1, Cdip1, Cdipt, Cdiptos, Cdk1, Cdk10, Cdk11b, Cdk12, Cdk13, Cdk14, Cdk15, Cdk16, Cdk17, Cdk18, Cdk19, Cdk2, Cdk20, Cdk2ap1, Cdk2ap2, Cdk4, Cdk5, Cdk5r1,
Cdk5r2, Cdk5rap1, Cdk5rap2, Cdk5rap3, Cdk6, Cdk7, Cdk8, Cdk9, Cdkal1, Cdkl1, Cdkl2, Cdkl3, Cdkl5, Cdkn1a, Cdkn1b, Cdkn1c, Cdkn2a, Cdkn2aip, Cdkn2b, Cdkn2c, Cdkn2d, Cdkn3, Cdnf, Cdo1, Cdon,
Cdpf1, Cdr2, Cdr2l, Cds1, Cds2, Cdt1, Cdv3, Cdx1, Cdx2, Cdx4, Cdyl, Cdyl2, Ceacam19, Cebpa, Cebpd, Cebpg, Cebpz, Cebpzos, Cecr2, Celf1, Celf3, Celf4, Celf5, Celf6, Celsr1,
Celsr2, Celsr3, Cemip, Cemip2, Cenatac, Cend1, Cenpa, Cenpb, Cenpc1, Cenpf, Cenpi, Cenpk, Cenpm, Cenpn, Cenpo, Cenpp, Cenpq, Cenps, Cenpt, Cenpu, Cenpv, Cenpw, Cenpx, Cep104, Cep112,
Cep120, Cep126, Cep128, Cep131, Cep135, Cep152, Cep162, Cep164, Cep170, Cep170b, Cep19, Cep20, Cep250, Cep290, Cep295, Cep350, Cep41, Cep44, Cep55, Cep57, Cep57l1, Cep63, Cep68, Cep70, Cep72,
Cep76, Cep78, Cep83, Cep85, Cep85l, Cep95, Cep97, Cept1, Cercam, Cerk, Cerkl, Cers1, Cers2, Cers4, Cers5, Cers6, Cert1, Cetn2, Cetn3, Cetn4, Cfap100, Cfap119, Cfap126, Cfap184, Cfap20,
Cfap20dc, Cfap210, Cfap221, Cfap251, Cfap263, Cfap298, Cfap299, Cfap300, Cfap36, Cfap410, Cfap44, Cfap45, Cfap52, Cfap53, Cfap54, Cfap57, Cfap58, Cfap61, Cfap69, Cfap74, Cfap97, Cfap97d1, Cfdp1, Cfl1, Cfl2,
Cflar, Cfp, Cftr, Cgas, Cggbp1, Cgn, Cgnl1, Cgref1, Cgrrf1, Chac1, Chac2, Chad, Chadl, Chaf1a, Chaf1b, Champ1, Chat, Chchd1, Chchd2, Chchd2l2, Chchd4, Chchd5, Chchd6, Chchd7, Chd1,
Chd1l, Chd2, Chd3, Chd4, Chd5, Chd6, Chd7, Chd8, Chd9, Chdh, Chek1, Chek2, Cherp, Chfr, Chga, Chi3l1, Chic1, Chic2, Chid1, Chka, Chkb, Chl1, Chmp1a, Chmp1b2, Chmp2a,
Chmp2b, Chmp3, Chmp4b, Chmp4c, Chmp5, Chmp6, Chmp7, Chn1, Chordc1, Chp1, Chpf, Chpf2, Chpt1, Chrac1, Chrd, Chrdl1, Chrdl2, Chrm2, Chrm3, Chrna1, Chrna3, Chrna4, Chrna7, Chrna9, Chrnb1,
Chrnb4, Chrnd, Chrne, Chst10, Chst11, Chst12, Chst13, Chst14, Chst15, Chst2, Chst3, Chst5, Chst7, Chst8, Chst9, Chsy1, Chsy3, Chtf8, Chtop, Chuk, Ciao1, Ciao2b, Ciao3, Ciapin1, Ciart,
Cib1, Cib2, Cibar1, Cibar2, Cic, Cidea, Cilk1, Cilp2, Cimap2, Cimip2a, Cimip5, Cinp, Cip2a, Cipc, Cirbp, Cirsr, Cisd1, Cisd2, Cisd3, Cish, Cit, Cited1, Cited2, Ciz1, CK137956,
Ckap2, Ckap4, Ckap5, Ckb, Cklf, Ckmt1, Cks1b, Cks2, Clasp1, Clasrp, Clba1, Clcc1, Clcn2, Clcn3, Clcn5, Clcn6, Clcn7, Clcnka, Cldn1, Cldn10, Cldn11, Cldn12, Cldn22, Cldn3, Cldn34c1,
Cldn4, Cldn5, Cldn7, Cldnd1, Clec2l, Clec4g, Clgn, Clhc1, Clic1, Clic4, Clic5, Clint1, Clip1, Clip2, Clip3, Clk1, Clk2, Clk3, Clk4, Clmn, Cln3, Cln5, Cln6, Cln8, Clns1a,
Clock, Clp1, Clpb, Clpp, Clps, Clpsl2, Clptm1, Clptm1l, Clpx, Clspn, Clstn1, Clstn2, Clstn3, Clta, Cltb, Cltc, Clu, Cluh, Clvs2, Clybl, Cmas, Cmbl, Cmc1, Cmc2, Cmc4,
Cmip, Cmklr1, Cmklr2, Cmpk1, Cmss1, Cmtm1, Cmtm3, Cmtm4, Cmtm6, Cmtm7, Cmtm8, Cmtr1, Cmtr2, CN725425, Cnbd2, Cnbp, Cndp2, Cnep1r1, Cnga3, Cnih1, Cnih2, Cnih3, Cnih4, Cnksr1, Cnn1,
Cnn2, Cnn3, Cnnm1, Cnnm2, Cnnm3, Cnnm4, Cnot1, Cnot10, Cnot11, Cnot12, Cnot2, Cnot3, Cnot4, Cnot6, Cnot6l, Cnot7, Cnot8, Cnot9, Cnp, Cnppd1, Cnpy1, Cnpy2, Cnpy3, Cnpy4, Cnr1,
Cnr2, Cnst, Cntd1, Cntfr, Cntln, Cntn1, Cntn2, Cntn4, Cntn5, Cntnap1, Cntnap2, Cntnap3, Cntnap4, Cntnap5a, Cntnap5b, Cntnap5c, Cntrl, Cntrob, Coa3, Coa4, Coa5, Coa7, Coa8, Coasy, Cobl,
Cobll1, Coch, Cog2, Cog3, Cog4, Cog5, Cog6, Cog7, Cog8, Coil, Col11a1, Col11a2, Col12a1, Col13a1, Col15a1, Col16a1, Col18a1, Col19a1, Col23a1, Col25a1, Col26a1, Col27a1, Col2a1, Col4a1, Col4a2,
Col4a3, Col4a4, Col5a1, Col5a3, Col7a1, Col8a1, Col8a2, Col9a2, Col9a3, Colec12, Commd1, Commd10, Commd1b, Commd2, Commd3, Commd5, Commd6, Commd7, Commd8, Commd9, Comt, Comtd1, Cop1, Copa, Copb1,
Copb2, Cope, Copg1, Copg2, Coprs, Cops2, Cops3, Cops4, Cops5, Cops6, Cops7a, Cops7b, Cops8, Cops9, Copz1, Copz2, Coq10a, Coq10b, Coq2, Coq4, Coq5, Coq6, Coq7, Coq8a, Coq8b,
Coq9, Corin, Coro1a, Coro1b, Coro1c, Coro2a, Coro6, Coro7, Cort, Cox10, Cox11, Cox15, Cox16, Cox17, Cox18, Cox19, Cox20, Cox4i1, Cox4i2, Cox5a, Cox5b, Cox5b-ps, Cox6a1, Cox6b2, Cox6c,
Cox7a1, Cox7a2, Cox7c, Cox8a, Cox8c, Coxfa4, Coxfa4l2, Coxfa4l3, Cpap, Cpd, Cpe, Cpeb1, Cpeb2, Cpeb3, Cped1, Cplane1, Cplx1, Cplx3, Cpm, Cpn1, Cpne1, Cpne2, Cpne3, Cpne4, Cpne5,
Cpne6, Cpne7, Cpne8, Cpne9, Cpox, Cpped1, Cpsf1, Cpsf2, Cpsf3, Cpsf4, Cpsf4l, Cpsf6, Cpt1a, Cpt2, Cptp, Cpxm1, Cpxm2, Cpz, Cr2, Crabp1, Crabp2, Cracd, Cracdl, Cracr2a, Cracr2b,
Cramp1, Crat, Crb2, Crb3, Crbn, Crcp, Creb1, Creb3, Creb3l2, Creb3l3, Crebl2, Crebrf, Crebzf, Creg1, Creld1, Creld2, Crem, Crhr1, Crhr2, Crim1, Crip1, Crip2, Cript, Cripto, Crispld2,
Crk, Crkl, Crlf1, Crlf2, Crlf3, Crls1, Crmp1, Crnkl1, Crocc, Crot, Crtac1, Crtc1, Crtc2, Crtc3, Crxos, Cry1, Cry2, Cryab, Cryba2, Crybg1, Crybg2, Crygd, Crygn, Cryl1, Crym,
Cryz, Cryzl1, Cryzl2, Cs, Csad, Csdc2, Csde1, Cse1l, Csf1, Csf2ra, Csgalnact2, Csk, Csmd1, Csnk1a1, Csnk1d, Csnk1e, Csnk1g1, Csnk1g2, Csnk1g3, Csnk2a1, Csnk2a2, Csnk2b, Cspg4, Cspg5, Cspp1,
Csrnp1, Csrnp2, Csrnp3, Csrp1, Csrp2, Cstad, Cstb, Cstf1, Cstf2, Cstf2t, Cstf3, Ctbp1, Ctbp2, Ctbs, Ctc1, Ctcf, Ctdnep1, Ctdp1, Ctdsp1, Ctdsp2, Ctdspl, Ctdspl2, Cth, Cthrc1, Ctnna1,
Ctnna2, Ctnna3, Ctnnal1, Ctnnb1, Ctnnbip1, Ctnnd1, Ctnnd2, Ctns, Ctps1, Ctps2, Ctr9, Ctsa, Ctsb, Ctsc, Ctsd, Ctsf, Ctsh, Ctsl, Ctsw, Cttn, Cttnbp2, Ctu2, Ctxn2, Ctxnd1, Cuedc1,
Cuedc2, Cul1, Cul2, Cul3, Cul4a, Cul4b, Cul5, Cul7, Cul9, Cuta, Cutal, Cutc, Cux1, Cux2, Cwc22, Cwc27, Cwh43, Cx3cl1, Cxadr, Cxcl12, Cxcl14, Cxcl16, Cxcl17, Cxxc1, Cxxc4,
Cxxc5, Cyb561, Cyb561a3, Cyb561d1, Cyb561d2, Cyb5a, Cyb5b, Cyb5d1, Cyb5d2, Cyb5r1, Cyb5r2, Cyb5r4, Cyb5rl, Cyba, Cybc1, Cyc1, Cycs, Cyct, Cyfip1, Cyfip2, Cygb, Cyhr1, Cyld, Cyp1a1, Cyp1b1,
Cyp20a1, Cyp24a1, Cyp27a1, Cyp2r1, Cyp2s1, Cyp2u1, Cyp2w1, Cyp39a1, Cyp46a1, Cyp4f17, Cyp4v3, Cyp4x1, Cyp51, Cyp7b1, Cyren, Cyria, Cyrib, Cys1, Cysrt1, Cystm1, Cyth1, Cyth2, Cyth3, Czib, D130043K22Rik,
D16Ertd472e, D17H6S53E, D2hgdh, D330020A13Rik, D3Ertd751e, D430041D05Rik, D5Ertd579e, D630036H23Rik, D630045J12Rik, D8Ertd738e, D930020B18Rik, D930048N14Rik, Daam1, Dab1, Dab2, Dab2ip, Dach2, Dact1, Dact2, Dact3, Dad1, Dag1, Dagla, Daglb, Dalrd3,
Dap, Dap3, Dapk1, Dapk2, Dapk3, Dapp1, Dars1, Daxx, Dazap1, Dazap2, Dazl, Dbf4, Dbi, Dbil5, Dbn1, Dbndd1, Dbndd2, Dbnl, Dbp, Dbr1, Dbt, Dcaf1, Dcaf10, Dcaf11, Dcaf12,
Dcaf12l2, Dcaf13, Dcaf15, Dcaf17, Dcaf5, Dcaf6, Dcaf7, Dcaf8, Dcakd, Dcbld1, Dcdc2a, Dcdc2b, Dcdc2c, Dchs1, Dck, Dclk1, Dclk2, Dclre1a, Dclre1b, Dclre1c, Dcp1a, Dcp1b, Dcp2, Dcph1, Dcps,
Dcst1, Dctd, Dctn1, Dctn2, Dctn3, Dctn4, Dctn5, Dctn6, Dctpp1, Dcun1d1, Dcun1d2, Dcun1d3, Dcun1d4, Dcun1d5, Dcxr, Dda1, Ddah2, Ddb1, Ddb2, Ddc, Ddhd1, Ddhd2, Ddi2, Ddias, Ddit3,
Ddit4, Ddit4l, Ddn, Ddr1, Ddrgk1, Ddx10, Ddx17, Ddx18, Ddx19a, Ddx19b, Ddx20, Ddx21, Ddx23, Ddx24, Ddx25, Ddx27, Ddx31, Ddx39a, Ddx39b, Ddx3x, Ddx4, Ddx41, Ddx42, Ddx43, Ddx46,
Ddx49, Ddx50, Ddx51, Ddx52, Ddx54, Ddx55, Ddx56, Ddx59, Ddx6, Deaf1, Decr1, Decr2, Dedd, Dedd2, Def6, Def8, Defb30, Degs1, Dek, Dele1, Dennd10, Dennd11, Dennd1a, Dennd1b, Dennd2a,
Dennd2b, Dennd2c, Dennd2d, Dennd3, Dennd4a, Dennd4b, Dennd4c, Dennd5a, Dennd5b, Dennd6a, Dennd6b, Denr, Depdc1a, Depdc1b, Depdc5, Depdc7, Deptor, Dera, Derl1, Derl2, Derpc, Des, Desi1, Desi2, Det1,
Deup1, Dexi, Dffb, Dgat1, Dgat2, Dgcr2, Dgcr6, Dgcr8, Dgka, Dgkb, Dgke, Dgkg, Dgki, Dgkk, Dgkq, Dgkz, Dglucy, Dguok, Dhcr24, Dhcr7, Dhdh, Dhodh, Dhps, Dhrs1, Dhrs11,
Dhrs13, Dhrs3, Dhrs4, Dhrs7, Dhrs7b, Dhtkd1, Dhx15, Dhx16, Dhx29, Dhx30, Dhx32, Dhx33, Dhx34, Dhx35, Dhx36, Dhx37, Dhx38, Dhx40, Dhx8, Dhx9, Diablo, Diaph1, Diaph3, Dicer1, Dido1,
Dimt1, Dio3, Dip2a, Dip2b, Dip2c, Dipk1a, Dipk1b, Dipk1c, Dipk2a, Diras1, Dis3, Dis3l, Dis3l2, Disc1, Disp1, Disp2, Disp3, Dixdc1, Dkc1, Dkk3, Dkkl1, Dlat, Dlc1, Dlg1, Dlg3,
Dlg4, Dlg5, Dlgap1, Dlgap2, Dlgap3, Dlgap4, Dlgap5, Dlk1, Dlk2, Dll1, Dll3, Dll4, Dlst, Dlx1, Dlx2, Dlx3, Dlx4, Dlx5, Dlx6, Dmac2, Dmac2l, Dmap1, Dmbx1, Dmc1, Dmd,
Dmgdh, Dmkn, Dmrt1, Dmrt2, Dmrt3, Dmrta1, Dmrta2, Dmrtb1, Dmrtc2, Dmtf1, Dmtn, Dmwd, Dmxl1, Dmxl2, Dna2, Dnaaf1, Dnaaf10, Dnaaf11, Dnaaf19, Dnaaf4, Dnaaf5, Dnaaf6, Dnah1, Dnah10, Dnah14,
Dnah7a, Dnai1, Dnai2, Dnai3, Dnai4, Dnai7, Dnaja1, Dnaja2, Dnaja3, Dnaja4, Dnajb1, Dnajb11, Dnajb12, Dnajb14, Dnajb2, Dnajb3, Dnajb4, Dnajb5, Dnajb6, Dnajb9, Dnajc1, Dnajc10, Dnajc11, Dnajc12, Dnajc13,
Dnajc14, Dnajc15, Dnajc16, Dnajc17, Dnajc19, Dnajc2, Dnajc21, Dnajc22, Dnajc24, Dnajc25, Dnajc27, Dnajc3, Dnajc30, Dnajc4, Dnajc5, Dnajc6, Dnajc7, Dnajc8, Dnajc9, Dnal1, Dnal4, Dnali1, Dnase1l1, Dnase2a, Dnd1,
Dner, Dnhd1, Dnlz, Dnm1, Dnm1l, Dnm2, Dnm3, Dnmt1, Dnmt3a, Dnmt3b, Dnmt3l, Dnpep, Dnph1, Dnttip1, Dnttip2, Doc2a, Doc2b, Dock1, Dock10, Dock11, Dock3, Dock4, Dock5, Dock6, Dock7,
Dock8, Dock9, Dohh, Dok1, Dok2, Dok4, Dok7, Dolk, Dolpp1, Donson, Dop1a, Dop1b, Dot1l, Dpagt1, Dpcd, Dpf1, Dpf2, Dph1, Dph2, Dph3, Dph5, Dph6, Dph7, Dpm1, Dpm2,
Dpm3, Dpp10, Dpp3, Dpp4, Dpp6, Dpp7, Dpp8, Dpp9, Dppa2, Dppa5a, Dpy19l1, Dpy19l2, Dpy19l3, Dpy19l4, Dpy30, Dpyd, Dpys, Dpysl2, Dpysl3, Dpysl5, Dr1, Dram1, Dram2, Drap1, Draxin,
Drc1, Drc10, Drc11, Drc3, Drc4, Drc5, Drc8, Drd1, Drd2, Drd5, Drg1, Drg2, Drgx, Drosha, Dscaml1, Dscc1, Dsel, Dsg2, Dsn1, Dst, Dstn, Dstyk, Dtd2, Dtl, Dtnb,
Dtnbp1, Dtwd1, Dtwd2, Dtx1, Dtx2, Dtx3, Dtx3l, Dtx4, Dtymk, Duox2, Duoxa1, Duoxa2, Dus1l, Dus2, Dus4l, Dusp1, Dusp10, Dusp11, Dusp12, Dusp13, Dusp14, Dusp15, Dusp16, Dusp18, Dusp19,
Dusp2, Dusp22, Dusp23, Dusp26, Dusp28, Dusp3, Dusp4, Dusp6, Dusp7, Dusp8, Dusp9, Dut, Dux, Duxf3, Duxf4, Dvl1, Dvl2, Dvl3, Dxo, Dydc1, Dym, Dync1h1, Dync1i1, Dync1i2, Dync1li1,
Dync1li2, Dync2h1, Dync2i1, Dync2li1, Dynll1, Dynll2, Dynlrb1, Dynlt1, Dynlt2b, Dynlt4, Dyrk1a, Dyrk1b, Dyrk2, Dyrk3, Dysf, Dzank1, Dzip1, Dzip1l, Dzip3, E030030I06Rik, E130114P18Rik, E230025N22Rik, E2f1, E2f2, E2f3,
E2f4, E2f5, E2f6, E2f7, E2f8, E4f1, Eaf1, Eaf2, Eapp, Ears2, Ebag9, Ebf1, Ebf2, Ebf3, Ebf4, Ebi3, Ebna1bp2, Ebp, Ecd, Ece1, Ece2, Ecel1, Echdc1, Echdc2, Echdc3,
Echs1, Eci1, Ecm1, Ecpas, Ecrg4, Ecscr, Ecsit, Ect2, Ect2l, Eda, Eda2r, Edar, Edaradd, Edc3, Edc4, Eddm13, Edem1, Edem3, Edf1, Edil3, Edn2, Edn3, Ednra, Ednrb, Edrf1
